Disease: autosomal recessive nonsyndromic deafness 79
Species: Mus musculus
Database: Alliance of Genome Resources disease annotations
Description: An autosomal recessive nonsyndromic deafness that is characterized by prelingual onset with severe to profound, stable hearing loss and has material basis in mutation in the TPRN gene on chromosome 9q34.
Identifier: DOID:0110526
Synonyms: autosomal recessive deafness 79; autosomal recessive nonsyndromic hearing loss 79; DFNB79; TPRN-related condition
Parent terms: is a autosomal recessive nonsyndromic deafness
Evidence codes: IEA electronic annotation; TAS traceable author statement

Associated genes (1):
- Tprn (taperin): implicated via orthology, IEA based on TPRN (Hsa) | implicated, TAS (Tprn<em1Pghu>) PMID:27693694
